Organism: Canis lupus familiaris
Source: Gene Ontology annotations
Aspect: biological process
Evidence codes: IBA biological aspect of ancestor; IEA electronic annotation

Genes annotated directly (1):
- LONP2 (lon peptidase 2, peroxisomal): involved in, IBA; IEA

Genes annotated directly: involved in, IEA (4):
PEX1, PEX19, PEX6, ZFAND6

GO term: protein targeting to peroxisome
The process of directing proteins towards the peroxisome, usually using signals contained within the protein.
Identifier: GO:0006625
Synonyms: protein-peroxisome targeting
Parent terms: is a protein targeting; is a establishment of protein localization to peroxisome
